GW869516X
Homo sapiens, Probes & Drugs

Targets (4):
- CSNK2A2 (casein kinase 2 alpha 2): inhibitor; biochemical pActivity 7.25; cellular pActivity 6.5
- CSNK2A3 (casein kinase 2 alpha 3): inhibitor; biochemical pActivity 7.11
- CSNK2A1 (casein kinase 2 alpha 1): inhibitor; biochemical pActivity 7.11; cellular pActivity 6.35
- NEK5 (NIMA related kinase 5): biochemical pActivity 6.14
